Organism: Mus musculus
Source: Rat Genome Database disease ontology annotations
Further genes annotated only to more specific terms: 450
Evidence codes: IEP expression pattern; IMP mutant phenotype; ISO sequence orthology

Genes annotated directly (21):
- Bdnf (brain derived neurotrophic factor): ISO PMID:10837897; ISO PMID:14604765 | sexual dimorphism, ISO PMID:18652597
- Cartpt (CART prepropeptide): ISO from CTD PMID:22823101
- Casp8 (caspase 8): treatment, ISO PMID:30118883
- Cd4 (CD4 antigen): sexual dimorphism, ISO PMID:8214423; ISO PMID:9744851
- Crh (corticotropin releasing hormone): sexual dimorphism, ISO PMID:8977428
- Fos (Fos proto-oncogene, AP-1 transcription factor subunit): ISO PMID:9731567
- Jun (Jun proto-oncogene, AP-1 transcription factor subunit): ISO PMID:9731567
- Ngf (nerve growth factor): IEP PMID:10440485; ISO PMID:10837897; ISO PMID:14604765; 2 more
- Ngfr (nerve growth factor receptor (TNFR superfamily, member 16)): ISO PMID:15188276; ISO PMID:15188277
- Nr3c1 (nuclear receptor subfamily 3, group C, member 1): IMP PMID:16325017
- Ntf3 (neurotrophin 3): ISO PMID:18652597
- Ntrk1 (neurotrophic tyrosine kinase, receptor, type 1): ISO PMID:15188276; ISO PMID:15188277
- Ntrk2 (neurotrophic tyrosine kinase, receptor, type 2): ISO PMID:15188276; ISO PMID:15188277
- Ntrk3 (neurotrophic tyrosine kinase, receptor, type 3): ISO PMID:15188276; ISO PMID:15188277
- Oprk1 (opioid receptor, kappa 1): treatment, ISO PMID:20962231
- Pnoc (prepronociceptin): treatment, ISO PMID:12818717
- Pomc (pro-opiomelanocortin-alpha): sexual dimorphism, ISO PMID:8977428
- Slc2a1 (solute carrier family 2 (facilitated glucose transporter), member 1): ISO PMID:26821293
- Slc7a11 (solute carrier family 7 (cationic amino acid transporter, y+ system), member 11): ISO PMID:25619881
- Tlr2 (toll-like receptor 2): treatment, IEP PMID:26226164
- Tlr4 (toll-like receptor 4): treatment, IEP PMID:26226164

Shown not to apply (1):
Tph2

Disease: Alcohol-Related Disorders
Disorders related to or resulting from abuse or mis-use of alcohol.
Identifier: DOID:9004354
Synonyms: Alcohol-Related Disorder
Parent terms: is a substance-related disorder
Child terms with annotated genes: alcohol dependence (132); alcohol-associated liver disease (169); alcoholic cardiomyopathy (11); alcohol use disorder (187); Wernicke encephalopathy (3); alcoholic pancreatitis (6); Alcoholic Intoxication (16); alcohol withdrawal syndrome (47); Alcohol-Induced Sudden Cardiac Failure (1); Binge Drinking (72); Acute Alcohol Sensitivity (2); Alcohol-Induced Disorders, Nervous System (64); Alcohol Amnestic Disorder (2); Alcohol Myopathy (1)
